Compound: FENSPIRIDE
Species: Homo sapiens
Database: Probes & Drugs

Targets (11):
- CYP2D6 (cytochrome P450 family 2 subfamily D member 6 (gene/pseudogene)): biochemical pActivity 4.65
- CHRM2 (cholinergic receptor muscarinic 2): biochemical pActivity 4.79
- GABRA1 (gamma-aminobutyric acid type A receptor subunit alpha1): biochemical pActivity 4.6
- CHRM1 (cholinergic receptor muscarinic 1): biochemical pActivity 4.95
- KMT2A (lysine methyltransferase 2A): biochemical pActivity 5.0
- TSHR (thyroid stimulating hormone receptor): biochemical pActivity 5.1
- LMNA (lamin A/C): biochemical pActivity 8.46
- ADRA2A (adrenoceptor alpha 2A): biochemical pActivity 5.09
- MAPT (microtubule associated protein tau): biochemical pActivity 4.4
- DRD1 (dopamine receptor D1): biochemical pActivity 4.68
- NFO: biochemical pActivity 5.6
